Organism: Homo sapiens
Source: Enrichr library Rummagene kinases
Set type: gene sets mined from supplementary tables of open-access papers
Resource: https://rummagene.com/

Genes (19):
CAPN8, CCDC107, CCDC125, COL26A1, GPR68, IMMP1L, KATNB1, PLEKHB1, PRTG, RCAN3, SFT2D3, SLC25A13, SLC35F3, SNX20, SRGAP2, SYT17, TRIM69, WSCD2, ZFX

Gene list: PMC3470785-NIHMS377161-supplement-14.pdf-386-DSTYK DSTYK
Study: PMC3470785
